GO term: fucosidase activity
Species: Sus scrofa
Database: Gene Ontology annotations
Description: Catalysis of the hydrolysis of fucosyl compounds, substances containing a group derived from a cyclic form of fucose or a fucose derivative.
Identifier: GO:0015928
Parent terms: is a hydrolase activity, hydrolyzing O-glycosyl compounds
Child terms with annotated genes: alpha-L-fucosidase activity (2)
Aspect: molecular function
Evidence codes: IEA electronic annotation

Genes annotated directly (2):
- FUCA1 (alpha-L-fucosidase 1): enables, IEA
- FUCA2 (alpha-L-fucosidase 2): enables, IEA
